hsa-miR-1973
Homo sapiens, Harmonizome dataset TargetScan Predicted Nonconserved microRNA Targets

microRNA 1973. microRNAs (miRNAs) are short (20-24 nt) non-coding RNAs that are involved in post-transcriptional regulation of gene expression in multicellular organisms by affecting both the stability and translation of mRNAs. miRNAs are transcribed by RNA polymerase II as part of capped and polyadenylated primary transcripts (pri-miRNAs) that can be either protein-coding or non-coding. The primary transcript is cleaved by the Drosha ribonuclease III enzyme to produce an approximately 70-nt stem-loop precursor miRNA (pre-miRNA), which is further cleaved by the cytoplasmic Dicer ribonuclease to generate the mature miRNA and antisense miRNA star (miRNA*) products. The mature miRNA is incorporated into a RNA-induced silencing complex (RISC), which recognizes target mRNAs through imperfect base pairing with the miRNA and most commonly results in translational inhibition or destabilization of the target mRNA. The RefSeq represents the predicted microRNA stem-loop. [provided by RefSeq, Sep 2009] (NCBI Entrez Gene Database, 100302290)

Link: http://www.targetscan.org/cgi-bin/targetscan/vert_70/targetscan.cgi?mirg=hsa-miR-1973
Set type: microRNA
Association: target gene-microRNA associations predicted using nonconserved miRNA seed sequences
Measurement: association by computational motif search

Genes (83):
- UFSP2 (UFM1 specific peptidase 2)
- LRRFIP1 (LRR binding FLII interacting protein 1)
- CDK2AP1 (cyclin dependent kinase 2 associated protein 1)
- CLMP (CXADR like cell adhesion molecule)
- IL17F (interleukin 17F)
- TMEM80 (transmembrane protein 80)
- GOT1 (glutamic-oxaloacetic transaminase 1)
- PPM1F (protein phosphatase, Mg2+/Mn2+ dependent 1F)
- PRAMEF12 (PRAME family member 12)
- KCNJ15 (potassium inwardly rectifying channel subfamily J member 15)
- MAFF (MAF bZIP transcription factor F)
- GINS4 (GINS complex subunit 4)
- HOGA1 (4-hydroxy-2-oxoglutarate aldolase 1)
- RHOJ (ras homolog family member J)
- TRMT44 (tRNA methyltransferase 44 homolog)
- TBX18 (T-box transcription factor 18)
- THNSL1 (threonine synthase like 1)
- C9orf163 (chromosome 9 putative open reading frame 163)
- DAND5 (DAN domain BMP antagonist family member 5)
- GATA4 (GATA binding protein 4)
- YBX3 (Y-box binding protein 3)
- BMP7 (bone morphogenetic protein 7)
- DAPK3 (death associated protein kinase 3)
- ZNF589 (zinc finger protein 589)
- XPC (XPC complex subunit, DNA damage recognition and repair factor)
- COL5A1 (collagen type V alpha 1 chain)
- NSD2 (nuclear receptor binding SET domain protein 2)
- CDH22 (cadherin 22)
- ZC3H12D (zinc finger CCCH-type containing 12D)
- MSR1 (macrophage scavenger receptor 1)
- FGFRL1 (fibroblast growth factor receptor like 1)
- ARHGEF18 (Rho/Rac guanine nucleotide exchange factor 18)
- RREB1 (ras responsive element binding protein 1)
- HSPB6 (heat shock protein family B (small) member 6)
- TRAF6 (TNF receptor associated factor 6)
- RAB40C (RAB40C, member RAS oncogene family)
- TRAF1 (TNF receptor associated factor 1)
- GDAP1 (ganglioside induced differentiation associated protein 1)
- AZIN1 (antizyme inhibitor 1)
- ANK3 (ankyrin 3)
- GZF1 (GDNF inducible zinc finger protein 1)
- DNAJA4 (DnaJ heat shock protein family (Hsp40) member A4)
- RNF157 (ring finger protein 157)
- TUBA4A (tubulin alpha 4a)
- CXCL8 (C-X-C motif chemokine ligand 8)
- PIP5K1C (phosphatidylinositol-4-phosphate 5-kinase type 1 gamma)
- AQP2 (aquaporin 2)
- HOXA3 (homeobox A3)
- WIPF3 (WAS/WASL interacting protein family member 3)
- BARD1 (BRCA1 associated RING domain 1)
- TSPAN18 (tetraspanin 18)
- ADAMDEC1 (ADAM like decysin 1)
- CRABP1 (cellular retinoic acid binding protein 1)
- GABRP (gamma-aminobutyric acid type A receptor subunit pi)
- C1orf226 (chromosome 1 open reading frame 226)
- ST18 (ST18 C2H2C-type zinc finger transcription factor)
- TOB1 (transducer of ERBB2, 1)
- ESYT2 (extended synaptotagmin 2)
- MIA2 (MIA SH3 domain ER export factor 2)
- COQ2 (coenzyme Q2, polyprenyltransferase)
- C5orf63 (chromosome 5 open reading frame 63)
- LRRK2 (leucine rich repeat kinase 2)
- PDPK1 (3-phosphoinositide dependent protein kinase 1)
- TMEM184A (transmembrane protein 184A)
- SLC25A23 (solute carrier family 25 member 23)
- ABR (ABR activator of RhoGEF and GTPase)
- ACP1 (acid phosphatase 1)
- BCAS1 (brain enriched myelin associated protein 1)
- CSE1L (chromosome segregation 1 like)
- LIN9 (lin-9 DREAM MuvB core complex component)
- TMEM53 (transmembrane protein 53)
- PCMTD2 (protein-L-isoaspartate (D-aspartate) O-methyltransferase domain containing 2)
- RAB11FIP4 (RAB11 family interacting protein 4)
- CASP2 (caspase 2)
- RP2 (RP2 activator of ARL3 GTPase)
- TIPE3 (TNF alpha induced protein 8 like 3)
- LINC02908 (long independently transcribed non-coding RNA 2908)
- MBNL2 (muscleblind like splicing regulator 2)
- FGFR1OP2 (FGFR1 oncogene partner 2)
- AFAP1 (actin filament associated protein 1)
- FLRT1 (fibronectin leucine rich transmembrane protein 1)
- NIPA1 (NIPA magnesium transporter 1)
- FHIP2B (FHF complex subunit HOOK interacting protein 2B)
